cyclin-dependent protein serine/threonine kinase activity
Canis lupus familiaris, Gene Ontology annotations

Cyclin-dependent catalysis of the reactions: ATP + protein serine = ADP + protein serine phosphate, and ATP + protein threonine = ADP + protein threonine phosphate.

Identifier: GO:0004693
Synonyms: CDK activity; CDK, catalytic subunit activity; cyclin-dependent protein kinase, intrinsic catalyst activity
Parent terms: is a protein serine/threonine kinase activity; is a cyclin-dependent protein kinase activity
Aspect: molecular function
Evidence codes: IBA biological aspect of ancestor; IEA electronic annotation

Genes annotated directly (1):
- CDK5 (cyclin dependent kinase 5): enables, IBA; IEA

Genes annotated directly: enables, IEA (16):
CDKL5, CDKL3, CDKL1, CDK14, CCNK, CDK8, CDK7, CCND3, CDKL2, CDK10, CDK11, CDK12, CDK13, CDKL4, LOC120285835, MOK

Genes annotated directly: enables, IEA; IBA (11):
- CDK4 (cyclin dependent kinase 4)
- CDK1 (cyclin dependent kinase 1)
- CDK15 (cyclin dependent kinase 15)
- A0A8I3N1C2
- CDK9 (cyclin dependent kinase 9)
- CDK3 (cyclin dependent kinase 3)
- CDK6 (cyclin dependent kinase 6)
- CDK2 (cyclin dependent kinase 2)
- CDK17 (cyclin dependent kinase 17)
- CDK19 (cyclin dependent kinase 19)
- CDK18 (cyclin dependent kinase 18)
